Gene set: FG-GAP repeat
Organism: Homo sapiens
Source: Harmonizome dataset InterPro Predicted Protein Domain Annotations
Set type: protein domain
Association: protein-protein domain associations by sequence similarity to domain signatures
Measurement: association by computational motif search
Link: https://www.ebi.ac.uk/interpro/entry/IPR013517

Genes (15):
- GPLD1 (glycosylphosphatidylinositol specific phospholipase D1)
- ITFG2 (integrin alpha FG-GAP repeat containing 2)
- ITGA1 (integrin subunit alpha 1)
- ITGA11 (integrin subunit alpha 11)
- ITGA2 (integrin subunit alpha 2)
- ITGA2B (integrin subunit alpha 2b)
- ITGA4 (integrin subunit alpha 4)
- ITGA5 (integrin subunit alpha 5)
- ITGA7 (integrin subunit alpha 7)
- ITGA8 (integrin subunit alpha 8)
- ITGA9 (integrin subunit alpha 9)
- ITGAL (integrin subunit alpha L)
- ITGAM (integrin subunit alpha M)
- ITGAV (integrin subunit alpha V)
- ITGAX (integrin subunit alpha X)
